Organism: Danio rerio
Source: Alliance of Genome Resources disease annotations
Evidence codes: IEA electronic annotation

Associated genes (1):
- il23r (interleukin 23 receptor): implicated via orthology, IEA based on IL23R (Hsa)

Disease: inflammatory bowel disease 17
An inflammatory bowel disease that has material basis in variation in the IL23R gene on chromosome 1p31.3.
Identifier: DOID:0110883
Synonyms: IBD17
Parent terms: is a monogenic disease; is a inflammatory bowel disease
